macrolide binding
Drosophila melanogaster, Gene Ontology annotations

Binding to a macrolide, any of a large group of structurally related antibiotics produced by Streptomyces species.

Identifier: GO:0005527
Parent terms: is a binding
Child terms with annotated genes: FK506 binding (3)
Aspect: molecular function
Evidence codes: IEA electronic annotation

Genes annotated directly (1):
- Fkbp39 (FK506-binding protein 39kD): enables, IEA

Further genes annotated to more specific terms (2):
CG14715, Fkbp59
